Organism: Homo sapiens
Source: Enrichr library DisGeNET
Set type: genes associated with a disease
Resource: https://www.disgenet.org

Genes (12):
- CXCL8 (C-X-C motif chemokine ligand 8)
- IFNG (interferon gamma)
- LMLN (leishmanolysin like peptidase)
- RBM45 (RNA binding motif protein 45)
- HLA-B (major histocompatibility complex, class I, B)
- LTA (lymphotoxin alpha)
- TRBV20OR9-2 (T cell receptor beta variable 20/OR9-2 (non-functional))
- TNF (tumor necrosis factor)
- HLA-DRB1 (major histocompatibility complex, class II, DR beta 1)
- MMP1 (matrix metallopeptidase 1)
- HLA-A (major histocompatibility complex, class I, A)
- FLI1 (Fli-1 proto-oncogene, ETS transcription factor)

Set: American cutaneous leishmaniasis
